Organism: Homo sapiens
Source: miEAA, miRWalk GO mature

microRNAs (24):
- hsa-miR-1-3p
- hsa-miR-100-5p
- hsa-miR-122-5p
- hsa-miR-130a-3p
- hsa-miR-130b-3p
- hsa-miR-148b-3p
- hsa-miR-183-5p
- hsa-miR-192-5p
- hsa-miR-196a-5p
- hsa-miR-19a-3p
- hsa-miR-19b-3p
- hsa-miR-215-5p
- hsa-miR-25-3p
- hsa-miR-296-5p
- hsa-miR-30a-5p
- hsa-miR-320a-3p
- hsa-miR-324-5p
- hsa-miR-340-5p
- hsa-miR-365a-3p
- hsa-miR-374b-5p
- hsa-miR-484
- hsa-miR-504-5p
- hsa-miR-92a-3p
- hsa-miR-92b-3p

microRNA set: GO0033599 regulation of mammary gland epithelial cell proliferation
